Gene set: Status Migrainosus
Species: Homo sapiens
Database: Harmonizome dataset DisGeNET Gene-Disease Associations
Link: https://www.disgenet.org/browser/0/1/0/C0338489
Set type: disease
Association: gene-disease associations curated from genetic association studies
Measurement: genetic association by data aggregation from genome-wide association and other genetic association studies

Genes (9):
HTR2A, FHL5, LRP1, SUGCT, TGFBR2, ESR1, PRDM16, TRPM8, CALCA
